Organism: Mus musculus
Source: Alliance of Genome Resources disease annotations
Evidence codes: IEA electronic annotation

Associated genes (1):
- Edaradd (EDAR associated via death domain): implicated via orthology, IEA based on EDARADD (Hsa)

Disease: ectodermal dysplasia 11B
A hypohidrotic ectodermal dysplasia that has material basis in homozygous or compound heterozygous mutation in the EDARADD gene on chromosome 1q42-q43.
Identifier: DOID:0111654
Synonyms: ECTD11B; ectodermal dysplasia 11B, hypohidrotic/hair/tooth type, autosomal recessive
Parent terms: is a autosomal recessive disease; is a hypohidrotic ectodermal dysplasia
